negative regulation of hair cycle
Mus musculus, Gene Ontology annotations

Any process that stops, prevents, or reduces the frequency, rate or extent of the cyclical phases of growth (anagen), regression (catagen), quiescence (telogen), and shedding (exogen) in the life of a hair.

Identifier: GO:0042636
Synonyms: down regulation of hair cycle; down-regulation of hair cycle; downregulation of hair cycle
Parent terms: is a regulation of hair cycle; is a negative regulation of multicellular organismal process
Regulates: negatively regulates hair cycle
Aspect: biological process
Evidence codes: IEA electronic annotation; ISO sequence orthology

Genes annotated directly (1):
- Trpv3 (transient receptor potential cation channel, subfamily V, member 3): involved in, IEA; ISO
